# Neurofilament cytoskeleton

Organism: Homo sapiens
Source: Enrichr library Jensen COMPARTMENTS
Set type: proteins located in a subcellular compartment
Resource: http://compartments.jensenlab.org/

Genes (9):
- TRPV1 (transient receptor potential cation channel subfamily V member 1)
- KIF1B (kinesin family member 1B)
- NGF (nerve growth factor)
- SOD1 (superoxide dismutase 1)
- SHPK (sedoheptulokinase)
- NEFH (neurofilament heavy chain)
- CNTF (ciliary neurotrophic factor)
- NTF3 (neurotrophin 3)
- HSPB1 (heat shock protein family B (small) member 1)
